# GO0010667 negative regulation of cardiac muscle cell apoptotic process

Organism: Mus musculus
Source: miEAA, miRWalk GO mature

microRNAs (4):
- mmu-miR-1a-3p
- mmu-miR-223-3p
- mmu-miR-362-5p
- mmu-miR-363-3p
